Organism: Homo sapiens
Source: DSigDB
Evidence: PubChem bioassay activity

Targets (5):
- ABCB1 (ATP binding cassette subfamily B member 1)
- BAZ2B (bromodomain adjacent to zinc finger domain 2B): Potency 56.2341 uM
- EHMT2 (euchromatic histone lysine methyltransferase 2): Potency 8.9125 uM
- ERAP1 (endoplasmic reticulum aminopeptidase 1)
- NLRP1 (NLR family pyrin domain containing 1)

Compound: flumequine
